Organism: Homo sapiens
Source: Harmonizome dataset NURSA Protein-Protein Interactions
Set type: interacting protein
Association: protein-protein associations by co-occurrence of proteins in complexes recovered using IP-MS
Measurement: protein complex by immuno-precipitation followed by mass spectrometry

Genes (1):
RPL23

Gene list: RPL35
ribosomal protein L35. Ribosomes, the organelles that catalyze protein synthesis, consist of a small 40S subunit and a large 60S subunit. Together these subunits are composed of 4 RNA species and approximately 80 structurally distinct proteins. This gene encodes a ribosomal protein that is a component of the 60S subunit. The protein belongs to the L29P family of ribosomal proteins. It is located in the cytoplasm. As is typical for genes encoding ribosomal proteins, there are multiple processed pseudogenes of this gene dispersed through the genome. [provided by RefSeq, Jul 2008] (NCBI Entrez Gene Database, 11224)
Link: http://www.ncbi.nlm.nih.gov/gene/11224
